GO term: autophagosome assembly
Species: Candida parapsilosis CDC317
Database: Gene Ontology annotations
Description: The formation of a double membrane-bounded structure, the autophagosome, that occurs when a specialized membrane sac, called the isolation membrane, starts to enclose a portion of the cytoplasm.
Identifier: GO:0000045
Synonyms: autophagic vacuole assembly; autophagosome biosynthesis; autophagosome formation
Parent terms: is a organelle assembly; is a autophagosome organization
Aspect: biological process
Evidence codes: IEA electronic annotation

Genes annotated directly (1):
- CPAR2_207470 (uncharacterized protein): acts upstream of or within, IEA
